Set: leukemia
Species: Homo sapiens
Database: Harmonizome dataset GWASdb SNP-Phenotype Associations
Description: A cancer that affects the blood or bone marrow characterized by an abnormal proliferation of blood cells.. A progressive, malignant disease of the blood-forming organs, characterized by distorted proliferation and development of leukocytes and their precursors in the blood and bone marrow. Leukemias were originally termed acute or chronic based on life expectancy but now are classified according to cellular maturity. Acute leukemias consist of predominately immature cells; chronic leukemias are composed of more mature cells. (From The Merck Manual, 2006)|A malignant (clonal) hematologic disorder, involving hematopoietic stem cells and characterized by the presence of primitive or atypical myeloid or lymphoid cells in the bone marrow and the blood. Leukemias are classified as acute or chronic based on the degree of cellular differentiation and the predominant cell type present. Leukemia is usually associated with anemia, fever, hemorrhagic episodes, and splenomegaly. Common leukemias include acute myeloid leukemia, chronic myelogenous leukemia, acute lymphoblastic or precursor lymphoblastic leukemia, and chronic lymphocytic leukemia. Treatment is vital to patient survival; untreated, the natural course of acute leukemias is normally measured in weeks or months, while that of chronic leukemias is more often measured in months or years. (Experimental Factor Ontology, EFO_0000565)
Link: http://jjwanglab.org/gwasdb/gwasdb2/gwasdb2/go_trait/HP:0001909
Set type: phenotype
Association: gene-phenotype associations by manual GWAS curation
Measurement: genetic association by data aggregation from genome-wide association and other genetic association studies

Genes (655):
ACKR1, GGT1, LUC7L, SLC22A12, NRXN2, CCND3, TMPRSS6, SLC2A9, ABO, G6PD, TTK, ERAP1, SH2B3, APOBEC3B, WNK1, BCAT2, ARHGDIB, HFE, ERGIC1, PDCD11, CALHM2, SSR1, TLCD3A, GEMIN4, LIPC,
RCL1, PSMD3, EBI3, ABCG2, ALPL, PRCP, PNPLA3, GP1BA, MARCHF8, GCKR, GPLD1, ARID5B, THPO, PRKAG2, SLC14A2, TNFRSF13B, THRB, TIMM23, ALDH2, DOCK7, HBA1, DENND4A, TMEM79, BRAP, SAMM50,
UBE2L3, WDR72, CDK6, XPO7, TERT, RPS11, LRP2, PRKCE, TYMP, CCDC162P, TFR2, CETP, BAZ1B, IKZF1, MMP26, ITGA4, GALP, NCAPH2, EPO, MMP25, NELL1, AFAP1, RYR2, SORBS1, UTRN,
ITIH1, FAM234A, PTPRD, ANKS1B, CLIC5, CLIP2, PLEKHA4, SGCG, FNDC3B, GRIK1, BFSP1, ABCA1, CDA, DLGAP1, CTNND2, LOC100507002, NSD1, SCAI, SP140, APOC1, AK5, RBFOX1, CD5L, KCNK5, ACSL3,
GFRA1, GNAL, GALNT18, CACNA2D3, CALD1, GPC6, SLCO1B1, CLMP, TPM4, MTSS1, NOS2, ASIC2, ZAN, IRF4, JAK2, ACOXL, MYB, SLC17A3, IRF8, CEBPE, TFRC, SPTA1, BAK1, DDC, FAS,
GATA3, BCL2, SLC7A8, PTPRJ, PIP4K2A, GLIS3, ELMO1, LEF1, FARP2, APP, CASP8, MALRD1, GRB10, PRKD2, MAGI1, CNTNAP2, PYGL, C11orf21, BMPR1B, AIG1, TP63, ERC2, FRMD4A, QPCT, CDKN2A,
GALNTL6, ITGB2, SOX5, MACROD2, DAB1, CNTN5, NBEA, COL13A1, CDKN2B-AS1, ATXN1, ASTN2, ESRRG, LAMA2, ARHGAP15, MAP1LC3B2, ASPA, PPIL3, HLA-DQA1, ST8SIA6, GRIA1, ZNF230, HDLBP, SP4, SLCO3A1, SLCO1A2,
VAV1, TBXAS1, CCDC170, NTMT2, NCOA3, DGKB, KCNE4, ST6GALNAC3, CPEB1, SLC6A17, CALCR, RIT2, MAGI2, PDE4B, RALYL, SLC51A, MTUS2, KCNMB2, CLPB, LRMDA, LMBRD2, NUAK2, CIITA, SPRED2, ZFAND4,
MAML2, NPFFR1, SMAD6, PARD3, TRAPPC9, KLHL32, CPS1, RGS3, CASR, TRMT10C, SLC7A2, FAM151A, FRMD5, SUPT3H, TAFA1, MAP2, SHLD1, SPMIP2, EGFR, ARFGEF1, GALNT1, MDGA2, PCNP, TRAF5, IQGAP2,
NMNAT2, DNAH17, ZNF385D, NRXN3, ANKFN1, ADAMTSL3, PCDH9, CHD9, CHST11, CYP2C8, PXDNL, ERBB4, TPK1, CA10, YJU2B, ITPR2, IGF1R, HDAC4, USP45, IL26, PAX2, SLX9, SEMA3C, AOX2P, KCNJ3,
FGF12, GRIN2B, LHPP, ALPK3, DEUP1, RPS6KA2, SDHAF3, LPA, NRG3, CADM1, P2RY2, GOSR2, CADPS, VTI1A, RUNX1, ZNF804B, C9orf43, ARMC8, DCLK1, MEMO1, LINC00540, UBR3, CSMD1, RIMBP2, DNAH14,
SRRM4, AGBL1, PAK5, C6orf89, ASS1, FBLN1, TFEC, LDB2, NGEF, SRD5A3, SEZ6L, EIF3E, SYN3, RASGRF2, OCA2, TBC1D22A, KIF13B, LIMCH1, DOP1A, MACROD1, GBA3, KIAA1217, PRR16, MLPH, WWOX,
VPS13D, ALKBH8, SCHIP1, UMODL1, SERPINB11, HS3ST4, ABCC11, LOC339862, SORCS1, CADM2, GARIN1B, PCDH15, AKNAD1, AKAP7, ROBO2, FARS2, LRGUK, PLXDC2, COL24A1, SKAP1, CDH4, CACNA1A, RBPJ, FAT3, WHRN,
LUZP2, ELOVL6, ATP6V1E1, NTM, LOC728755, SBF2, TMEM132D, KCNB1, MAD1L1, IQCJ, UBE2W, MYCBP2, NPAS2, SCUBE1, FAM111B, ENTREP2, SNCA, CFAP61, FAM163A, DCAF4, KMO, KIF16B, SCN3A, NXPH1, LYN,
PELP1, CSPP1, SLC9A9, MAN2B2, SRGAP1, SGK1, SGCD, LINC01621, FGF6, PADI3, MICOS10-NBL1, NUP160, TMEM165, TRMT9B, CTIF, CLOCK, CD38, NKAIN3, SLIT1, SAMD3, PARD3B, IRAK3, SEMA3E, FRMD6, PDZRN3,
DENND1A, LINC00578, CCDC174, RELN, TOX, CFAP299, SNAP25, OSBPL1A, THADA, SLC8A1, MAN2A1, LRP5L, ABCC5, SPTBN1, FOXP1, PLCXD3, CDH8, NUP210L, LINC00320, FMN2, STAB1, TAF1C, OTOF, COL22A1, RSPO2,
NR4A3, ZER1, NLRP14, EML6, EXOC2, MIGA2, MRPS28, UBAP2L, EIF4E3, ZFHX4, USP6NL, CALN1, DNAAF1, ANTXR1, PDCL2, OTOL1, SEMA5A, TRIQK, CDKAL1, FHIT, CHD2, ROR1, WFDC8, DNAH1, KSR2,
CDH13, TRIM71, APAF1, SHISA9, IKBIP, ANXA5, SEMA5B, BTBD8, SVEP1, RCOR3, CLSTN2, CELF4, TMC1, RORA, NUBPL, ABCA8, GIMAP6, SPOCK1, EHD4, ZFYVE1, MYO7A, DNER, CRIM1, ALK, SLC2A5,
NBAS, SPTLC3, ZMAT4, GIMAP4, TCF3, LHFPL6, DSCAM, CHN2, NKAIN2, NUBP2, CCSER1, CARMIL1, PATJ, STX11, TTC29, SLC39A11, RAB31, ACSS3, CACHD1, CPM, RPTOR, TRPM1, GNAO1, TTC7A, BMP5,
GALNT17, ARAP2, DCHS2, HIVEP3, CRYM, MROH2B, MSH4, ABI3BP, TMEM117, CLCA4, HEG1, KYNU, ATF6, MMP16, EPPIN-WFDC6, DELEC1, GIMAP7, THSD4, ACAN, SH3BGR, PKD1L2, TEKT5, NECTIN1, LOC100287010, FAR2,
NALF1, SSBP3, DISC1, THSD7A, TJP1, TIAM1, CERS6, AGBL4, ADGRF2P, GNAZ, BFSP2, GMDS, PDE4C, SEL1L3, LRRC4C, CCDC80, KALRN, RBFOX3, RXFP1, CRACD, KIF26B, FTO, PTPRM, DLG2, VMP1,
GLRX, LTBP1, LAPTM5, NTNG1, TUBD1, UNC5C, GRK3, UBR7, RPS3, SPTSSB, NAALADL2, GTF2IRD1, CRTAP, OPCML, MEIOB, KCNIP4, RPAP2, HTR7, PTPRT, HSDL2, NISCH, KCNA5, LOC100507391, NFATC1, KIF17,
RGS20, FBXL2, DARS1, WIPF1, FAHD1, CTNNA2, ALAD, TMPRSS11D, CDH22, MAST4, PLCB4, RBMS3, PRKCA, PARP9, KPNA1, WFDC9, PSD3, FBXO31, UST, CYP26B1, CD34, PLPP4, FAM107B, STAC, CCDC88A,
CSRNP3, LINC00469, SEMA3G, ADAMTS9, APOL4, KDM4D, AGAP1, KAT6A, ADSL, RHOJ, SLC24A4, HK2, IDI2-AS1, SCN8A, KLHL41, MRPL52, PLS1, SYNPR, PITPNC1, FNDC7, AMPD3, TMEM63B, C6, FBXO7, PAQR5,
LOC100507560, PID1, CDH12, NID1, NECAP1, MAL2, LACTB, SPATA13, LECT2, ZNF423, P4HA3, FAM162A, CTLA4, KDM4C, ANO3, LOC100505718, PRKG1, ALG10, IL23R, NTNG2, PROP1, AUTS2, CHRNA3, RIN3, ZDHHC7,
SCLY, ZBTB43, PEX5L, ANKRD44, CHRM5, RYR3, SLC38A9, GDPD5, RGS13, RNF31, CNGA3, CEACAM16, PDZD2, C12orf56, KIRREL1, NPAS3, CHST3, ABCC1, KCNQ5, LOC100130357, RGS6, LHFPL3, FOCAD, ODAD2, CRPPA,
SULT1E1, ATP8B4, ZCCHC14, SLC25A13, EFL1
